# NCI-H1650

Organism: Homo sapiens
Source: Harmonizome dataset Klijn et al., Nat. Biotechnol., 2015 Cell Line Gene CNV Profiles
Set type: cell line
Association: gene-cell line associations by copy number variation of gene across cell lines
Measurement: copy number variation by microarray

High copy number (1475):
CDR2, POLR3E, SMG1P1, NPIPB5, UQCRC2, OTOAP1, EEF2K, VWA3A, RRN3P3, NPIPB4, MOSMO, PDZD9, ANKS4B, RRN3P1, SNX29P1, LOC100190986, NPIPB3, MIR3680-1, SMG1P3, MIR3680-2, SLC7A5P2, IGSF6, METTL9, GPR139, CRYM,
ABCA15P, ANKRD26P1, OTOA, UBE2MP1, SIAH1, LONP2, LOC100507577, SHCBP1, ABCC11, ITFG1, LOC100505948, MGC34800, ABCC12, LOC100507534, VPS35, MYLK3, ORC6, GPT2, HDIP1, NETO2, PHKB, DNAJA2, SYNDIG1, GGTLC1, LINC02167,
RNA5SP411, APMAP, ACSS1, VSX1, FLJ33581, CST7, ADAT1, TERF2IP, KARS1, LOC284798, CD93, ENTPD6, LINC00656, MIR4719, LINC01431, NXT1, LOC100505664, CST11, GZF1, CSTL1, PYGB, LOC100289308, CST1, NAPB, CST8,
THBD, CST2, CST9, CST5, LINC00922, CST3, CST9L, CST13P, SSTR4, NINL, BPIFB1, FAM182B, CST4, ABHD12, BPIFA2, BPIFA3, BPIFA1, BPIFA4P, LOC100130700, NOL4L, TSPYL3, PLAGL2, NANP, POFUT1, LOC146481,
ZNF337, DLGAP4, CDK5RAP1, SNTA1, LOC283914, MIR1825, LOC149950, DNMT3B, MAPRE1, PTPRT, TM9SF4, EFCAB8, ASXL1, GINS1, TNS3, SUN5, TAF4, NEURL2, CTSA, BPIFB2, COMMD7, UGT3A1, PLTP, PCIF1, CAPSL,
ZNF335, BPIFB3, CDH4, SLA2, TGIF2-RAB5IF, RAB5IF, TGIF2, MYL9, LOC100506406, KIF3B, BPIFB4, CBFA2T2, BPIFB6, SPATA25, GHRHR, ZSWIM1, NDRG3, IL7R, MINDY4, PPP1R16B, FAM182A, LOC100134868, NECAB3, C20orf144, INMT-MINDY4,
MIR663AHG, MIR663A, GHRH, RPN2, SMCO4, NCOR1P1, LOC100128310, SRC, RPRD1B, DSN1, E2F1, ACTL10, MMP9, LOC100128028, PXMP4, MANBAL, MTCL2, HCK, TTI1, SACK1D, SLC35H1, AQP1, CEP250, C20orf203, ARHGAP40,
ZNF341, CDH22, TOMM34, TGM2, CCM2L, SNORA71E, SNORA60, SNHG11, PABPC1L, SNORA71C, SNHG17, SNORA71D, SNORA71B, SNORA71A, CD40, SLC12A5, HOXA6, HOXA7, HOXA-AS3, ZSWIM3, HOXA5, GCK, AEBP1, MIR4649, NCOA5,
CHMP4B, POLD2, POLM, PGAM2, DBNL, SLC32A1, INMT, ACTR5, VSTM2L, HOXA9, STK4-DT, ELMO2, CRHR2, HOXA10-HOXA9, RALY, MIR1289-1, MYL7, DHX35, HOXA4, MROH8, MIR4755, TOX2, HOXA11, HOXA10, HOXA11-AS,
MIR196B, HOXA10-AS, MIR3675, HOXA13, HOTTIP, LOC339568, MIR1257, AHCY, ASIP, GLI3, NNAT, BLCAP, CTNNBL1, SGK2, ADIG, XKR7, SLC2A10, GSS, MYH7B, MIR499A, MIR499B, GDF5, RALGAPB, EIF2S2, ID1,
MIR3193, LINC00028, HOXA-AS2, ACSS2, YWHAB, TP53RK, IFT52, KCNS1, GDF5-AS1, HOXA3, ACOT8, GARS1, MYLK2, STK4, URGCP-MRPS24, DUSP15, URGCP, RNU1-2, DEUP1, TPX2, FOXS1, YKT6, OSER1-DT, HM13, MCTS2,
HM13-AS1, EVX1, GDAP1L1, WFDC5, REM1, MYBL2, BPI, FITM2, SNX21, DEFB124, MIR548O2, R3HDML, NPC1L1, LBP, NUDCD3, TRPC4AP, MTURN, OGDH, BCL2L1, UBE2D4, EDEM2, L3MBTL1, OSER1, JPH2, RASA4CP,
SPDYE1, LINC00957, LOC401320, POLR2J4, COX4I2, TMED4, UBE2C, PSMA2, C7orf25, MRPL32, DNTTIP1, INHBA, MIR550A1, ZNRF2, MIR550B1, DKFZP586I1420, MIR4490, MRPS24, EIF6, SACK1C, CBX3, HNRNPA2B1, RNU6-16P, KIAA1755, MMP24,
ZNF663P, MKRN7P, GTSF1L, INHBA-AS1, ZNF285CP, ITPRID1, UQCC1, ELMO1, NFE2L3, PDRG1, LOC100287792, TNNC2, GGT7, WFDC12, SCRN1, PKIG, HNF4A, CAMK2B, SEPTIN7P2, PROCR, DDX56, SLC13A3, LINC00494, LINC01176, ADCYAP1R1,
MIR3646, ADA, SLPI, SRSF6, ADCY1, NOD1, TLDC2, TTLL9, GGCT, KCNK15, TTPAL, OCSTAMP, RIMS4, MAFB, PI3, PLCG1, SERINC3, EYA2, SEMG2, CNTN6, MATN4, AZFP, RBPJL, HOXA2, ZNF334,
CCN5, NEUROD6, DEFB123, PLEKHA8, KCNG1, LINC01260, SEMG1, ANGPTL5, DEFB122, DEFB121, ZHX3, SULF2, LINC02902, PDE1C, LOC100506236, FKBP14, LINC01370, CCSER1, WFDC3, LOC100506191, LOC654342, SUGCT, CTSC, UGT3A2, LINC00489,
CEP126, BCAS4, MIR148A, BMPER, IGFBP3, LSP1P3, DEFB119, PPP1R17, EMILIN3, LPIN3, IGFBP1, WIPF3, EDN3, ZMIZ2, BLVRA, MIR1200, LOC100506470, PEDS1, SAMHD1, DEFB118, TOP1, FLJ20712, HMGB3P1, GABARAPL2, LINC02860,
SNX10, CHN2, MIR646, LOC100128988, GRM5-AS1, NCOA6, PIGU, CHD6, HOTAIRM1, TP53INP2, PEDS1-UBE2V1, MIR646HG, CPVL, PPIA, ADNP, SNORA9, SNHG15, CCM2, MIR4533, HOXA1, SP8, RBL1, PURB, MIR4657, SYS1,
ZNF831, SYS1-DBNDD2, TP53TG5, SDC4, DNAH5, ZFAS1, NFATC2, H2AZ2, SNORD12C, SNORD12B, SNORD12, ZNFX1, MIR4325, DDX27, MYO1G, PHACTR3, CREB5, GGT8P, EEPD1, PKD1L1, PRR15, MAP1LC3A, PRAM1, VPS41, LOC100506497,
ZNF414, MOCS3, DPM1, DYNLRB1, NOD2, SEPTIN7, MIR3194, C20orf173, CEBPB, DBNDD2, PIGT, RIDA, RAMP3, MIR548AG2, ZMYND8, CBLN1, FAM135B, COA1, C16orf78, TRIL, ACTR3BP2, SPO11, RAE1, TUBB1, MTRNR2L3,
LOC441204, NPSR1-AS1, MIR3616, SNORA5A, SNORA5C, SNORA5B, LOC100131496, PKD1L1-AS1, LOC100130157, ZNF423, PREX1, DEFB116, DEFB115, HUS1, CYLD, UBE2V1, LOC100506175, SLC9A8, ADAMTS18, ATP5F1E, COL22A1, HECW1-IT1, FASTKD4, ITCH, LOC100128364,
SPINT4, LOC100506725, SPATA2, NELFCD, OSBPL3, MROH5, SNX20, HECW1, LINC01300, LOC100291105, LOC100506384, MIR644A, NPSR1, WFDC13, MIR3617, CTSZ, PALS2, SLMO2-ATP5E, WFDC2, CDK13, POP1, MPLKIP, NACAD, CFAP144P1, WFDC9,
WFDC10A, WFDC11, BMP7, PRELID3B, KCNK9, POM121L12, CDH26, POU6F2, SUN3, RBM38, SNRNP25, PTGIS, RPL23P8, SLEAR, WFDC10B, LOC729296, LINC00525, WFDC8, RIPOR3, EPPIN, PELATON, LINC01270, KCNB1, EPPIN-WFDC6, KCNS2,
EXOC6B, SALL1, SOD1P2, STK17A, LRRTM4, GPR141, LSM5, TWIST1, EIF3E, RSPO2, EMC2, MIR3943, HERPUD2, AOAH, WWOX, WFDC6, NCALD, C7orf57, GPR20, POLR3K, UPP1, PPP1R3D, FAM217B, RNF114, LINC00265,
DNAH11, MIR1302-5, CASS4, RALA, TENT4B, STAU1, LOC100506289, NME8, EPDR1, RTF2, KIAA0087, NPY, HIBADH, LOC100130673, NKD1, LOC646762, GCNT7, PTP4A3, YAE1, SPINT3, GSDME, JAZF1-AS1, PARD6B, SYCP2, NCOA3,
CDH8, RMND5A, AMPH, TBX20, SFRP4, IRX5, LOC401317, RNF103-CHMP3, FLJ45872, CRNDE, ABCB5, SNAR-H, HEATR3, AOAH-IT1, TRG-AS1, MIR645, ZNF706, SPMIP4, CTNNA2, PMEPA1, NIPAL2, DDX11L10, ATP9A, C2orf81, DCTN1,
DCTN1-AS1, WDR54, HMGA1P8, LOC100130156, BBS9, FAM209A, CHMP3, RNF103, RHBDF1, FERD3L, FAM209B, LOC100506895, DPY19L2P1, KHDRBS3, CSTF1, B4GALT5, TFAP2C, NPVF, LOC646999, ZNRF2P2, GNAS, VAPB, SCNN1B, CNEP1R1, JAZF1,
DPY19L2P3, RTKN, MIR550A3, KDM3A, INO80B-WBP1, WBP1, MOGS, MRPL53, INO80B, AVL9, POU6F2-AS1, DPY19L1, PP13004, ZNF638-IT1, ZNF638, CD8A, FBXO41, MIR548N, LOC401324, CYCS, TAX1BP1, PPP4R1L, CCDC142, NT5C3A, RP9, SNAI1,
NACA4P, GRM5, COG7, GGA2, RAB22A, PALB2, EARS2, UBFD1, NDUFAB1, EIF2AK3, SLC4A5, AURKA, BRD7, LBX2, PCGF1, LBX2-AS1, TTC31, SKAP2, LOC100507201, GNAS-AS1, DCTN5, CDH11, PLK1, SMYD5, PRADC1,
PTPN1, XYLT1, STARD3NL, NOP53, LRRTM1, ANKRD60, CCT7, ADCY7, SNORD23, EHD2, APCDD1L, MATCAP2, ZBP1, DPY19L1P1, CPPED1, FOXI3, MIR4751, CIMIP1, ATF5, USP31, TPRKB, CTCFL, LOC1720, MIR550A2, MIR550B2,
ZNRF2P1, SCNN1G, DQX1, TLX2, AUP1, HTRA2, LOXL3, PCK1, MIR4718, LOC286094, ANLN, IRX3, IRX6, SPMIP9, DOK1, CGB1, CGB2, SNAR-G1, SNAR-G2, HPVC1, ACTR3BP5, CGB8, CGB7, CGB5, LINC00997,
FTL, BAX, BCAR4, MIR296, MIR298, FKBP9, LOC100132330, NOTO, MIR4436A, ANKRD36BP2, ZFAT, NAT8, NAT8B, DHDH, PTCD3, LINC02911, RSL1D1, AGMO, LINC00919, LOC729159, APLF, N4BP1, ARFGEF2, POLR1A, GYS1,
TG, NUP62, EMX1, LINC01446, TRERNA1, STK3, FBXO48, MTHFD2, NR1H2, ERN2, CGB3, LHB, RUVBL2, IQCK, RNU6-21P, DUSP11, NAPSA, DNAAF10, RPIA, RAPGEF5, BBC3, BICRA, MIR4778, MIMS2, ABCC1,
MEIS1-AS3, TXNDC11, ZC3H7A, MIR4779, SNORD94, IMMT, C2orf78, PAIP2B, M1AP, ALMS1P1, MRPL35, GSPT1, CD8B, TENT4A, SIGLEC11, CSE1L, ABCC6, DCUN1D3, SNN, NSUN2, KLHL7, SNRPG, TET3, DYSF, REG1A,
REG1CP, REG3G, MIR4264, BOLA3, GRWD1, MMP2, ERI2, PNO1, PPP3R1, GRHL2, KCNJ14, STAMBP, EGR4, BMERB1, LOC81691, KLF10, SNRNP70, KCNA7, NAPSB, POLD1, LINC01018, ALMS1, NTF4, CYTH2, TIMCC,
MIR3190, MIR3191, NUP42, RP9P, MOB1A, NAPA, REG1B, HS3ST2, CFAP263, GPNMB, TMEM208, MALSU1, DPEP3, ZNF541, AAK1, CYP26B1, LIFR, NUCB1, LOC100653086, SNORA36C, KNOP1, POLE4, PRSS54, SLC8A2, LYRM1,
C1D, CASC16, DPEP2, VPS13B, DDX19B, KIFC3, SPR, BAALC, TULP2, PPP1R15A, BOLA3-DT, VAX2, PCYOX1, SEMA4F, EXOSC6, MEIS3, DGKB, REG3A, APOOP5, APCDD1L-DT, SALL4, MIR875, MIR599, SNX29, ACSM2A,
UBR5, GDE1, KATNB1, SFXN5, DCSTAMP, HK2, ACSM3, CDCA7L, NAPA-AS1, VPS35L, CBLIF, ZFAT-AS1, LPCAT2, LOC100506083, DDX19A, LMTK3, IGF2BP3, CAPNS2, GPRC5B, RRM2B, SELENOW, PRKCB, SAE1, MIR5680, LRP12,
AARS1, RAB11FIP5, PLA2G15, CCDC9, ESRP2, IL4I1, MIR4750, KCNC3, LIN7B, C19orf73, SP4, MIR1285-2, TIA1, SLC12A4, NFATC3, INAFM1, MIR4749, PTOV1, MRPL16, STX3, OR10V2P, OSR2, MIR3650, SRD5A1, LOC100128857,
LIG1, CSNK2A2, CA7, LOC541472, SLA, THUMPD1, DDX28, PPFIA3, DNAH3, LIFR-AS1, DUS2, ZC3H4, CMTM4, DHX34, DPYS, CIAO2B, CES3, CES2, RRAD, IL6, LOC90784, ZFP91-CNTF, TGFA, CD207, ZFP91,
TOX3, CFAP20, LOC388282, PNKP, FCSK, MIR3179-3, MIR3180-3, KPTN, CCP110, NOMO3, LOC399491, PKD1P1, MIR3179-2, MIR3180-2, NOMO2, ACSM5, CMTM3, MIR3151, NAE1, ADD2, FBXO43, POLR2K, GRIN2D, SYNGR4, LPXN,
NDE1, HDAC9, KBTBD2, FUZ, C5AR1, C5AR2, MED25, TERB1, SLC7A6, CHP2, SIGLEC16, ANAPC1P1, LCAT, KLHL7-DT, MARF1, FBXL9P, ST3GAL2, KDELR1, TBC1D17, ADGRG5, MIR484, ITGB8, GFPT1, FIGLA, TEX261,
EDC4, NRN1L, ZSWIM9, SPAG1, NFU1, PTOV1-AS1, ABCC6P1, TCN1, AKT1S1, MIR548A3, CDH16, CCDC102A, NPAS1, WWP2, CPT1C, FHOD1, DYNC1LI2, ETV1, PSMB10, CTRL, PSKH1, THAP11, NUTF2, UMOD, REEP1,
GP2, CCL22, CCL17, PLA2G4C, BAALC-AS1, CENPT, TSNAXIP1, BAALC-AS2, C2orf42, LOC100505938, RPL18, LOC400499, TSHZ2, CNGB1, CES4A, LDAF1, PDILT, ZFHX3, ODAD1, TNFRSF17, MIR4324, ST3GAL1, DBP, SPHK2, ZNF114,
TMC7, RPS11, SNORD35B, SNORD35A, LOC100506633, SNORD34, SNORD33, MAMSTR, RASIP1, MAF, HRC, SCAF1, BCL2L12, IRF3, RPL13A, MIR150, PABPC1, ADM5, PRMT1, MIR5088, SHISA9, SLC6A16, RNU6-23P, MPHOSPH10, MCEE,
SPIB, LOC100129104, RNF19A, EGFLAM-AS2, ALDH16A1, FLT3LG, ACTG2, CARD8, ANKRD53, ATP6V1B1, EGFLAM, SLC7A6OS, COG4, ELMO3, E2F4, MIR328, EXOC3L1, EMP3, TMEM143, MYBPC2, GARIN5A, EMC10, MATCAP1, ANGPT1, TRPM4,
CX3CL1, NAGK, CES5A, FLJ45248, CES1P1, ETAA1, ADGRG3, DOK4, CLEC4F, TPRX1, LOC79160, LOC100506114, SMYD1, LOC100652930, COQ9, POLR2C, TMEM160, CIAPIN1, PRMT7, PTH2, PROKR1, SLC9A5, ZFP64, VRK3, NDRG1,
OXCT1, LOC100287413, PLEKHA4, RGS22, CCN4, LOC100653057, RIMOC1, COQ7, RANBP10, TPPP3, MIR4780, FZD6, DGUOK, FUNDC2P2, CBFB, ARL6IP1, RPS15A, PDP2, MACC1, SACK1E, COX6C, TEAD2, FUT2, NOB1, GNAO1-AS1,
SLC6A2, DKKL1, CA11, STX16-NPEPL1, DRC7, GKN1, RPS2P32, KRCC1, JOSD2, MEIS1, SNORD32A, CABP5, CDH6, MYH11, SMG1, DNAH6, NPEPL1, CARD8-AS1, MIR1183, YWHAZ, RRAS, MIR140, STX16, SNX31, TRA2A,
LITAF, GFOD2, MIR5000, GINS3, MIR1273A, RCN3, MIR4532, GFY, SDR42E1, PHAF1, PIH1D1, LOC283856, USB1, MMP15, FCGRT, ADGRG1, NOL3, TRADD, HSF4, B3GNT9, FBXL8, OSBP, SMG1P7, PRR12, SUCLG1,
CLEC18A, PCBP1-AS1, CRX, SLC17A7, MACC1-AS1, PATL1, ZDHHC1, SULT2A1, OR10V1, FBXO4, SPMIP8, CES1P2, AP2A1, BTBD18, ACD, ENKD1, PARD6A, C16orf86, CES1, ZNF319, TMC5, ELSPBP1, SPACA4, LOC100505942, CARMIL2,
AGRP, SELENOH, HSD11B2, LRRC36, KCTD19, PLEKHG4, OOSP2, EGFLAM-AS4, KASH5, SNAR-C3, SNAR-A3, SNAR-A2, SNAR-A12, SNAR-C5, SNAR-C4, SNAR-C1, SNAR-C2, SNAR-A1, SNAR-A13, CMTM2, PLGLB1, RGPD1, STEAP1B, GCFC2, RIPOR1,
LOC100507073, LOC283194, ARHGAP35, TMX2-CTNND1, LINC01816, PLCXD3, GLYATL1, CTNND1, MIR3162, CKLF, CMTM1, CKLF-CMTM1, BSPH1, LOC100506098, OC90, CTHRC1, ANKRD46, ZNF473CR, SNAR-D, SNAR-A8, SNAR-B2, SNAR-B1, SNAR-A14, SNAR-A11, SNAR-A10,
SNAR-A7, SNAR-A6, SNAR-A5, SNAR-A4, SNAR-A9, FTO, IZUMO1, TARP, CTCF, C6, ZNF473, LOC285074, RSPRY1, ZP2, SNTB2, OR7E91P, KLK8, TACR1, HHLA1, TK2, HERPUD1, ARHGAP25, KCNQ3, CD37, ATP6V0D1,
CEP68, OR5B21, KLK11, KLK12, KLKP1, TMEM277P, KLK1, ARL2BP, MPEG1, DTX4, PCBP1, CHTF8, CETP, CEP20, KLK4, TMX2, NQO1, ITPRIPL2, UTP4, FUT2BP, FUT1, ICA1, KLK2, SLC12A3, PLEK,
BMP10, SNORD111B, NUP93, ASPDH, MS4A3, FABP1, GKN2, ZDHHC5, KLK15, ACSM1, OR5B2, IZUMO2, TRABD2A, CNTF, OR9I1, OR6Q1, MYH14, RRN3, CNRIP1, MRPL19, NOMO1, PDF, FTO-IT1, VPS4A, TRGC1,
COG8, PSME3IP1, TANGO6, KLK6, MEOX2, ANTXR1, C19orf48P, KLK7, AZIN1, SNORD88A, SNORD88B, ACP4, SIGLEC9, ASPRV1, SNORD88C, KLK9, LOC100506753, ABCC6P2, NPIPA2, NPIPA3, LOC100652777, KLK10, FLJ32790, PRRG2, NOSIP,
OR4D9, FAM111B, FAM111A, KLK5, OR5B12, MED19, NTN5, TSKS, LOC100506178, SEC61G, NDRG4, LOC100288162, SPRED2, LOC100506172, OR1S1, OR1S2, OR9Q2, OR9Q1, THNSL2, OR10Q1, SCIN, OXR1, KLK3, MPV17L, MRTFB,
ATP6V1C1, MIR3935, PLGLB2, LOC730268, RGPD2, PLA2G10, HAS3, SLC25A32, OR5B3, SYT3, RAB1A, CACNG3, MIR138-2, BFAR, MIR3179-1, MIR3180-1, NPIPA1, MIR3670-1, MIR3670-2, SULT2B1, MIR3180-4, FGF21, CMTR2, PLLP

Low copy number (153):
TBX1, ATG7, XAB2, PCP2, CAMSAP3, PET100, STXBP2, MCEMP1, RETN, MLLT1, PNPLA6, FCER2, CLEC4G, TRAPPC5, MCOLN1, ARHGEF18, SLC25A23, SLC25A41, KHSRP, TUBB4A, DENND1C, CRB3, MIR3940, LOC390877, GTF2F1,
LOC100130856, CLEC4M, CD209, SAXO5, ZNF358, ACSBG2, TNFSF9, CLEC4GP1, ADGRE1, CD320, RPS28, NDUFA7, KANK3, MARCHF2, ANGPTL4, CAPS, PEX11G, ADGRE4P, RAB11B, PSPN, MIR4999, RAB11B-AS1, SNORA72, ALKBH7, TINCR,
SAFB2, SAFB, ACER1, CLPP, PTPRS, MICOS13, HSD11B1L, RPL36, CERS4, FBN3, MIR4747, LONP1, OR10G3, FUT5, FUT3, FUT6, NRTN, DUS3L, TEAD1, NDUFA11, PRR22, DHRS4L1, LOC100128573, VMAC, MIR7-3HG,
ELAVL1, MIR7-3, DPP9, ABHD4, MAP2K7, DAD1, CSNK2A3, CCL25, CTXN1, SNAPC2, TIMM44, INSR, ARRDC5, DPP9-AS1, CBLN3, LYPLA2P2, ZNF557, MBD3L2, MBD3L3, MBD3L4, MBD3L5, LOC729458, FLJ25758, NGDN, HAUS4,
MIR4707, C14orf93, CATSPERD, FEM1A, TICAM1, SLC22A17, OXA1L, FSD1, STAP2, PLIN5, LRG1, SEMA6B, MPND, TMIGD2, PLIN4, PLIN3, SH3GL1, SHD, SUPT16H, LRRC8E, SNORD8, SNORD9, EVI5L, NRIP3, SCUBE2,
FLJ22184, ASCL3, TMEM9B, BCL2L2, PPP1R3E, PABPN1, BCL2L2-PABPN1, RPGRIP1, HOMEZ, TLE5, RNASE2, SGTA, RASSF10, THOP1, TLE2, SLC39A3, CHD8, KHNYN, MIR4746, CHAF1A, UBXN6, LINC00596, HDGFL2, DHRS4-AS1, TLE6,
AJUBA, RPL27A, SNORA3A
